# H3K4me1 astrocyte hg19

Organism: Homo sapiens
Source: Enrichr library ENCODE Histone Modifications 2015
Set type: genes marked by a histone modification in a cell type, from ChIP-seq
Resource: http://genome.ucsc.edu/ENCODE/downloads.html

Genes (1999):
ACTMAP, SNORA14B, CALCB, LOC100507043, UBE2L6, KCNH6, PPT1, PLCD4, LINC02908, DDX28, POU4F1, PRELID2, SLC6A9, SGMS2, PHYHIP, PDCD2L, DCC, RLBP1, PCP4L1, KCNA1, LRRC28, TRMT10B, TFAP2E, ZNF594, SCML2,
ENPEP, CTSA, FXYD6-FXYD2, LRFN3, MIR3143, TOMM20L, TBCEL, UBE2N, SLC25A45, ARMCX6, FAM110D, APOC1, ZNF785, CHRNB1, RERG, LOC100130894, XG, APOL2, ZFP69B, PTGER3, UCN, SLC35F2, GIT1, IL1B, ANGPT1,
IMMT, FZD6, C1S, LOC285965, ZNF441, TM4SF19, SHMT2, GTF3C6, CLDN4, CKLF, UQCRB, DHRS4L2, ALG6, BRF1, SLF2, SUMF1, PHLDB3, RNF145, LOC100507600, IFIT3, VIT, PRKAG2, MIR449C, ZNF285, DRC4,
ARHGAP20, PLPP2, BEX3, ZMYND10, UFSP1, TTLL3, LY6S-AS1, TTLL11, NFKBIL1, FAM186A, C10orf67, CDCA3, TBX20, PLEKHG5, METTL18, SPINK4, TKFC, ATP11C, SELENOH, SNAPC2, SOWAHD, FGD4, MYOM2, PTER, TRPC4,
GUSBP11, LOC644248, CD40, ADRA1B, RFX8, DPH6, ARL2BP, AKAP12, DOCK8, DLG2, CFAP221, TTC39C, GNMT, RIIAD1, MIR3922, DDR2, PNMA8A, LOC100507032, POPDC1-AS1, GTPBP8, RAB29, MICU2, C12orf57, THUMPD3, LCMT2,
MIR18A, LOC201651, CFAP95, SMPDL3A, LOC285796, LOC100216001, EGF, MIR4462, PHACTR4, HSF2BP, LOC100507064, SNAPC5, NAGLU, IL1RN, PTGIR, SLC7A3, CETP, RFX6, ELL3, MLC1, RRAS, PTH2R, IQCK, WFIKKN2, KIAA0408,
LAGE3, CLPTM1, MAP3K20, CCDC197, SCG2, HSPB1, TOM1, MTMR11, CYP24A1, COL4A6, PRDM1, MIR219A2, LRP1B, LOC647946, LDHA, GHRL, CMYA5, GLRX2, SLC35F1, NAPRT, MIR3199-1, MIR4482, CTXN2, MIR4434, GUSB,
DDX39B, TFEB, SHISA5, LINC02872, KCTD16, PIM2, NEURL1B, XYLB, CCDC121, PPP1R42, LRRC14B, FASTK, NBN, HIF1AN, LIMS2, CUEDC1, HOXD9, LMBRD1, IRGQ, ECH1, SNORD79, NPR1, TIAM2, FAM151B, ZNF415,
SHISA3, CIMAP3, BCL2L2-PABPN1, PSMG2, NICOL1, PTPN22, MIR4784, NAALAD2, FAM221B, HOXD1, HSPA4, ARMH1, CD320, PHKG1, GPRASP1, RNF43, LOC100506207, DLAT, LENEP, ARFGAP2, SPINK13, PRUNE1, KLHL33, PIGF, CTF1,
SERPINB9P1, MIR573, DCDC2B, REM2, RAB39A, GPR75, LOC100506895, FGF1, ASB16, GINS3, MAP1LC3C, PHACTR2, LPAR4, RILP, GLRA3, ZNF559, LOC100129196, WDR76, PLVAP, CAD, TMEM86A, PLEKHM3, MIR548AD, MINAR1, NUDT17,
ANKRD63, FTX, ANKK1, LOC728819, CEP104, USP2, MIR485, SNORD38A, TCEAL1, C12orf56, CARMIL3, LINC00652, DNM1, MIR19B1, HMGA1P7, BAK1, EFHC2, C4BPB, ROPN1L, EBP, WIF1, LY96, SRSF4, MARCHF1, RAB3C,
IL15RA, TCF21, ICOSLG, CCDC169, PELI3, ZNF689, ZNF833P, ZNF236, TRMT5, ARVCF, CDH24, SLC9B2, DPY19L1, MCIDAS, FIGNL1, CIBAR1-DT, ZNF644, UBE2D4, NPL, CCDC13, GLIPR1L1, LOC643923, OSBPL10, LINC00862, UNK,
IKBKG, SLC6A7, CFAP141, MIR24-2, GALNT6, ZNF606, CHD9, OSGIN2, TMEM51, KLHDC8A, THSD1, PADI2, THBD, LOC91450, SQOR, PIGS, LOC100505933, GNG2, LOC100289509, IGFL3, SCAND1, SNORA9, LOC149086, WDR97, LINC00954,
KCNE5, CA13, LOC100507410, ADCY3, NLGN3, CCDC81, IRF8, TRIM3, COG3, NAGPA, SLC9A8, PHF8, TUBA4B, ZNF717, SLITRK6, NSUN3, ZNF222, NEK7, SPDYA, PTRH1, UBXN10, TTC29, RAB40C, MAGI2, LYPD6,
HES1, MBLAC1, VCAM1, NCR3LG1, GALNTL6, SFMBT2, MMP13, LOC152225, TPPP3, VASP, TMEM223, MACROH2A1, CDKL1, TMEM208, CAPZA1, C8orf48, GIT2, HSD17B14, EPDR1, FBXO34, AK3, BAG2, ADORA3, PIP5K1B, MIR378D2,
SLC25A48, PCBD1, LMOD1, MIX23, TSSK3, AHCY, GTF2H5, TMEM231, LOC100505876, CCNA1, SAC3D1, KLC2, AFAP1-AS1, MSL3B, MIR199B, C4orf51, NUP42, IPO9, FHIT, SLC16A14, MIR4295, MIR4638, SRPK3, SNORA52, SLC19A3,
MIR31, MIA-RAB4B, HEMK2, IL6, MIR19A, HOATZ, TMEM106C, C3orf62, SHISAL2B, PROCR, MYCT1, CLEC2B, P2RY6, BID, LOC653653, TEX26, LENG9, METTL1, CYTL1, CARD10, HSD17B2, TMEM132E-DT, SAMD10, ATP6V1B2, TMEM255A,
CMKLR2, LOC100507589, MIS12, SPATA17, BATF2, LINC00111, PARP9, LHFPL5, MSMP, NMRAL1, CYP7B1, CCDC38, PTCH2, KCNJ6, CD8A, GOLT1A, LAT2, SNAP23, CDKL2, STK32A, CDKN1C, TTLL13, GPR135, SNORA64, PAX6-AS1,
RIF1, STARD3, NUP58, CFAP144, VEPH1, LOC100507127, ZNF295-AS1, MYO3B, NRN1L, CYB5R4, GALC, COX6C, TIMM50, DCPS, PMCH, LOC100128054, EVA1B, PAK6-AS1, CDC20B, SEMA3C, PODN, H2BC8, ZNF488, PHLDB2, MIR4522,
TLR5, GPR75-ASB3, RBAK, CAPS, PGRMC2, NAGA, ATP6V0E1, MARK1, NECTIN3-AS1, SLC22A15, ZCCHC9, LHX6, EPSTI1, LOC646324, KIAA0319, WDR54, PPP1R36, EFCC1, ETS1, GPX7, ABI3BP, TLCD4-RWDD3, NHLRC4, ATP5MF, WDR7,
PABPC1L, PPP2R2B, FAM167B, DNM3, RPRML, SEC14L2, SYT9, PDIA3P1, WASH2P, KRTAP4-9, KCNN4, MIR298, C19orf48P, CCDC62, MIR345, MIR4669, TRMO, PTPN4, PDE1A, FAM169A, LINC02913, TMEM71, CAVIN3, LOC100288198, CSE1L,
CITED1, CALCRL, LCAT, ZDHHC1, GPR150, ZBBX, STXBP6, ADAM5, FTCDNL1, SNORA41, LAMC2, CDH5, MIR130B, SYT15, MIR505, OPHN1, HCG25, CDCP2, BMERB1, LUZP6, RIBC2, ABHD10, LINC00593, ADAMTS18, FBXL22,
DNAJC15, THEMIS2, PYGL, CYYR1, TMEM221, ANKRD27, TSHR, LOC100288974, ARHGAP22, IFITM10, GHDC, MIS18BP1, DYNLT3, ATP2C1, ELF4, ASPHD1, APTX, MYOCD, ASNS, LOC729678, AGTR1, GCC1, LOC100499484, MAB21L1, TOGARAM2,
SULT1C4, UBA7, AP1B1, UBE3D, PICK1, TUSC1, SIM2, DFFB, MT1DP, OPN4, PAIP1, DOCK6, CHRDL2, DACT3, UGT8, IPO5, PIP5KL1, SH3GL2, WDR93, DLX3, SNORA17B, UPB1, CENPI, LOC400891, TMEM156,
CCDC169-SOHLH2, MYOM3, ATG16L2, VWA3B, FAM184B, EVI2B, NRAS, GPATCH4, RTN2, LOC338739, LINC02694, RAB38, CENPS, TTC23L, GNAS, ADAM15, SLC16A12, MEI1, CIMAP1C, GGT7, MIR129-2, TMEM51-AS1, TBKBP1, SMC1B, SRGN,
ZNF385D, ABCG1, CXXC1P1, C17orf100, ANXA11, LOC100507096, GORASP2, DNAH3, KRT23, FAM162B, GLRB, LINC00574, EPB41L4A-DT, CFAP73, TRAPPC9, RNF13, COL19A1, PHYHD1, TCIM, RBMS2, MC4R, SNORA61, GNAL, TM6SF1, DRD1,
SFT2D3, HAP1, MIR219B, ARMCX5, SLC35D1, SNRNP70, CRIPT, SCRN1, FGFBP3, CLN5, CCN4, OR8D1, CTH, TMEM144, FBXO28, MIR3650, C1RL-AS1, CORO7-PAM16, PMFBP1, RASGEF1B, LOC100507495, ADHFE1, CYP1B1, C6orf132, CFAP70,
LOC155060, IL12B, EFCAB12, BAZ2A, CCDC106, CHMP4C, TPBG, TMEM242, SALL2, ALKBH7, NCOA4, SLC6A20, ZFP3, IL3RA, VDR, LOC286189, PLCE1, VAMP2, ECRG4, NUP155, ARHGAP29, NPRL2, MINDY1, MACROH2A2, EFCAB13,
NDUFC2-KCTD14, GJC1, ARMC2, IFIT1, ANGPTL4, SNORD93, PLSCR3, LOC100506385, RNMT, AEN, SLC68A1, BIK, NHLRC1, SNORD65, HOGA1, SLC25A18, DISP3, LAMA2, WWP2, PGM1, PTGDR, PLA2G7, RGS7BP, N4BP2, GDPD3,
MIR425, SYPL2, SULF1, PES1, INPP1, GCHFR, ABCG2, MLST8, RAD18, IZUMO1, ADGRV1, TIMM10B, PNN, CR1L, PALM2AKAP2, GCKR, PKN3, LOC494558, SLC38A4, PRDX5, MT1JP, LOC441177, GOLM1, GNAO1-AS1, CYB561D2,
NFE2, VPS45, RALYL, HDHD3, NEGR1, TTC22, MCMDC2, SNORA71D, DNAH7, PBXIP1, LRRC73, CLEC3B, ABCG4, SEMA3B, CHEK1, ELF1, CMTM6, GSTM1, MAL2, RRP1B, MARK2P9, SLC35E4, AIMP1, ISYNA1, ZNF747,
CLVS1, RAET1L, LOC100505718, RRP12, LMNTD1, LINC00518, EZH1, BCO2, MIR302B, LOC100129845, MFAP5, COMMD1, LOC339529, RCAN2, ARAF, TTTY14, CHAD, NEURL3, C5orf63, NEMP2, RACGAP1, VWA3A, MIR23AHG, OSBP2, URGCP,
F13A1, SLC4A7, DGKZ, WDR86, AMER2, STAT6, PRSS22, SLC9A7P1, FKBP15, TNPO2, MKX, TLN2, PELO, MIR3154, SNORD58A, ZNF69, GPI, BOLA3-DT, HAND2, FUCA2, STK3, CH25H, GDE1, RASL11B, LOC100132891,
MYCBPAP, CCDC28B, MIR4783, KCNQ5, SNORD105, GABRA3, C2orf15, BEX1, EPM2A, MIR3199-2, TUBG2, ERBB3, UBXN8, MIR4520-2, TEKT3, AP3S2, LYVE1, SNORA84, BAALC-AS2, UBL5, ZBTB17, IFT140, RUBCNL, UBALD1, BCKDHA,
IRS4, YTHDC2, B4GALT3, POMT1, SERPINA1, PKD2L2, SCEL, PDIA5, EOMES, ATP6V0C, LOC84931, SNORD1A, E2F2, SNORD32A, PNKP, HMBOX1, FAM174B, P3H2, TSPAN11, LTC4S, ALX1, PASK, WHAMM, STMND1, KCNH4,
ERICH6B, H4C13, HNMT, LOC100507466, ULBP1, MMACHC, SYT6, SNORA67, ZFAND4, CMTM7, ZNF280B, ATP6V1G2, MAP10, ATXN7L3, SNAI3, CASTOR1, KATNA1, PANK1, UPK3A, ARFGAP3, GUSBP5, BCDIN3D, BBS2, SNCB, CHST6,
AAR2, IFT22, GDF15, ZBTB14, DKK4, GPN3, ZMAT4, POLE2, ZFYVE27, CR2, MIR23A, LOXL4, IFI30, MIR1284, FRMD8, FLJ43390, RABIF, LOC389705, NLRP14, TRIM2, CLIP4, NRROS, LINC00028, GBGT1, MAP3K13,
ATOH7, CLVS2, DBF4B, GRIN2D, ASCC1, CENPS-CORT, LOC100505715, MASTL, MESP1, FGF20, SLC27A2, TOR1AIP2, HINT1, TMEM145, TOMM5, PJVK, KDM5C, CAPG, C3orf80, RDM1, SERTM2, PSMB5, BCL2L12, BEX4, LVRN,
NEK3, LIN28B, MOCS3, NRIP2, ODF2, MIR4634, CATSPERD, ADGRF1, MIR3978, NIBAN2, LOC100505761, LPAR3, ELK4, TAX1BP1, SH3BGR, FCHO1, ODAPH, VWA5A, SLIT2, CLDN6, ZNF491, EVL, RHCG, MYOZ2, ZNF114,
ANGPTL1, ZC3H12D, ACY1, SOD3, LAMC3, PHAX, RBAK-RBAKDN, P2RX6P, CYB5R2, KMO, DGKG, MKS1, KREMEN2, DNMBP-AS1, SLC6A17, PEAK3, ANKRD31, MMP10, SELENOT, RGS9, ANKRD22, CC2D2A, SPAG1, LAMA5, MIR646HG,
SMIM43, KPTN, FBXO27, GPHN, VGLL4, CDK15, LINC00324, TAF15, ALPK2, TBC1D9B, ZNF815P, FAAP100, MAP7, CCDC9B, PGAM2, SNRPB2, HSD52, DNMT1, MAPDA, BBX, SNORA74A, SERTM1, SULT1B1, LOC646999, UMPS,
SERPINB8, MIR4799, RUNX2, DOHH, SLC25A26, SOX7, TMEM272, CPT2, SCFD1, LOC100507055, ESYT3, MIR4676, TTC39B, C1orf216, RCN1, DMD, GPR4, SMIM10, ATP5MF-PTCD1, ABCD1, FAM181B, INAVA, ECM2, TMEM222, TFCP2,
SGCD, SLC12A6, SPAG4, RPL19P12, GSR, TMEM168, LOC100506462, PIK3CG, SAMD12, EMP3, TNFSF13B, IRF9, MAGED1, IL31RA, GPD1, CHGB, TSPAN7, DST, INPP5B, PPP1R3C, CCDC181, MLF1, IL10RA, LOC200726, ISCA2,
DNAH8, ATP6V0E2, CASS4, DOK4, FOXRED2, CBX5, DNAJC6, LOC100129620, RGS4, ITPA, TNK1, RTEL1-TNFRSF6B, C2CD4B, NT5C1A, LINC00339, ZNF274, RANGRF, CD83, IGFBP1, CCDC97, NMBR, CCDC71, FAXDC2, MAGED2, PTGES,
TRIM61, IL17RA, ENPP4, LOC100499227, LOC100505681, SETD1A, PSTPIP2, CPT1C, ATOH1, LRRC56, RDH13, DEF6, LOC100506178, CCNB1IP1, MT1G, C10orf95, MTPN, P4HTM, DMAC2, TTC12, LOC728012, LGR5, ANGPTL2, PEX14, PLA2G5,
DYRK3, NCRUPAR, CUL2, RHBDL2, SSMEM1, RIPPLY2, PLLP, AKR1A1, AKR7A3, CORO7, MIR193B, NREP, LOC100506314, POSTN, NRGN, C9orf50, CKLF-CMTM1, PANX3, DRC5, LGI3, CDHR4, PROB1, ZNF32, ALG3, ST6GALNAC3,
VSTM2A, MIR4284, LOC100288432, CIBAR1, C3AR1, ARHGEF6, ANKRD53, ZNF704, CSNK1E, TLE2, PF4V1, LOC643650, EBLN3P, LOC100130093, LGALS3BP, MIR1537, RIPOR3, MIR575, SLFN12L, CEMP1, LOC402160, MIR365A, GMIP, SPAG17, TRMU,
TTLL1, CASP10, DPYSL2, DIRC1, SNHG20, ASTE1, NACAD, MIR301B, SH2D1B, FGF14-IT1, ACADVL, DMPK, DBNDD2, ATP6V0D2, CASP4, LOC643037, SNORD1C, F5, ACOT2, MEF2B, TRIM67, BTN3A3, FRZB, THBS2, CFAP52,
SERPINA13P, APOBEC3B, ACTR3C, NTRK3, GP1BB, HORMAD2, MIR330, LOC344967, GPRC5A, SNORD96A, GNG3, PEX11A, KSR1, BARX1, GGA1, FAM180A, LOC283481, RIC3, LOC100859930, GRIP1, ZNF518A, CRY2, FKBP1A-SDCBP2, GJA1, CROCC,
IFI27L2, LRRC71, CDH18, RTL3, LMTK3, ADGRF2P, ELOVL3, ZNF454, GSDME, LOC100505583, RHOQ, RPP25L, MESP2, MMP3, ANKRD18DP, MEGF11, LOC100129316, SLFN13, CCDC61, TFEC, PLEKHB2, ADNP2, LINC02897, ARMCX3, HNRNPA1,
PPIG, PKP1, APH1A, FNDC7, FLII, TSPAN12, ANO3, AOX1, PCMTD2, IL7, TRAF1, SHF, SERPINA6, PXDNL, SLC26A4, MSLN, LOC100130197, CCDC70, BDNF, B3GALNT1, CIB3, LOC100129427, ABCA2, COXFA4L3, PRUNE2,
MIR3936, CDCA7L, UNC119B, RTEL1, ANK2, LPAR5, CPEB1, MIR4748, DCLRE1A, SOSTDC1, GRAMD1B, ITGB1BP2, SCIN, RIPOR1, LAMTOR5, LINC00265, HMGB4, CFAP161, SNORD100, IFI35, DHRS3, BCAR1, DUSP23, AMBRA1, LOC284798,
RNF123, DSCAM, SLC61A1, LOC283299, AGBL2, LOC100130522, ZSWIM2, FMO5, HPCAL4, CRYM, LOC100271702, FUZ, ANKFN1, HGS, SLC30A10, HNRNPA1P10, BIRC3, TSPAN10, MYORG, LXN, IGSF9, RASGRP3, HABP2, OLIG2, MYH16,
MGC2889, PIH1D1, COQ10A, MELTF, ZNF582, NPPC, JAKMIP1, MIR611, SLC9C1, LYPD5, BOLL, SLC31A1, ARL16, CNTF, IFIT2, SEMA5B, FREM3, CAPZA2, PEX2, LGALS9, MAP1LC3B2, LOC100289650, JPH2, LINC00313, LINC00670,
ITGA10, CNN2, LOC100287559, EXD2, SCNN1G, DGAT2, DDB1, GPD1L, GPNMB, HTRA3, CFAP126, EXT2, RUFY4, MIR4727, RUNX3, PRECSIT, STOML2, SERF2, SNORA44, DARS1, KXD1, C1QTNF1, H4C6, LOC285484, CNTD1,
LGALS8-AS1, RADX, TSFM, ZNF473CR, FER1L5, GPRC5C, P2RY1, SLITRK5, LOC146336, WWTR1, SMYD3, SHISAL2A, ST7L, MIR3939, UBE4A, PIEZO2, F2RL2, TCN2, WDR87, ZNF233, SEC14L1, TRPM4, RBM5-AS1, CTAGE1, GDF5,
CCN5, FHL1, STAT5A, CFAP45, HPSE, ACCS, NFU1, MIR3621, DKFZp451B082, STK40, INAFM1, MIR1908, GJA3, MIR1258, BSG, SP140L, DUSP15, BCL2L2, HMOX2, MORC2, MME, SPECC1, CATSPERZ, CTSL, SLC39A12,
CNP, TNFRSF19, ANO5, BLTP2, LINC00482, QARS, CACNA1G, NEUROG1, ALOX5AP, PSTK, ENPP2, APOL6, TAS1R1, TMEM63C, ZNF319, SNORA63, AS3MT, SRI, ATP5F1A, RGN, AIFM2, TECPR1, MMP19, RASAL1, ZNF860,
DNAJC22, USP40, CASP7, DNER, ARHGDIB, SACK1B, TSPAN33, GGACT, GJC3, SNORA6, CABCOCO1, KCTD14, RIN1, MFAP4, FBXW9, MTCL1, ZP3, HCN3, METTL8, ZNF302, FSBP, LOC440356, CBLN3, P3H4, CDR2L,
GABRA5, LHFPL1, CPNE9, IFNGR2, TMEM248, MIR4678, HEXIM1, STK38, MMP1, MORN5, RUNDC3B, MIR2117, NBPF10, PEX26, CXCL14, LOC100130581, SNORD38B, C22orf39, IGFBP3, MTMR9LP, SNCA, DNALI1, TTC16, TLR1, SLC26A7,
CHAC1, MCCC2, LOC646862, PCDH15, IL32, OCA2, ITGA4, NIPAL1, GPC4, MID1, ACYP2, ZNRF2, DLEU7, PIGB, LRRTM3, DLEC1, LNX1, LOC285626, LIPH, SYCP2L, HOXB9, CIITA, C19orf33, TRIM38, TCEAL4,
DGKB, EIF5A, GOT2, HMOX1, SNORD114-28, CCDC163, TM4SF19-DYNLT2B, RIC8A, MATN3, NOL12, SPATS2L, CNN1, PAQR6, MIMS1, CNTN5, ZMYND12, NXPH1, NT5DC2, LOC100505702, CFAP251, C10orf90, FEN1, RIT2, PRNP, SND1-IT1,
TPRKB, CFAP74, H3C12, HLA-H, H2BC6, HOPX, HNRNPUL1, ZFTRAF1, HTRA4, ZNF777, TEK, LOC284023, MIR92B, CFAP276, DUSP4, FBXO4, MIR302C, SPAG8, RPS6KA2, DHDH, NIBAN1, TMT1B, UQCRFS1, PGAP4, BOLA3,
GPRASP3, PIK3AP1, GCNT1, DIS3L, PODXL, BFSP1, MX2, ELAPOR1, KRTAP21-3, SLC39A2, CCL7, IFNLR1, MIR296, KISS1R, EPB41L5, TMEM258, CYTH3, ALDH1L1, TINAGL1, NXPE2, NDST3, OST4, MECOM, ERAP2, MIA,
NDUFC2, DDX19B, LOC728724, CTSF, TAGLN3, PIPOX, RNLS, MITF, ENTREP1, TTLL6, GJB6, LINC01816, SGK2, CRACR2A, DUSP26, GDPD1, SLC46A2, CCDC180, RCC1L, NOL4, CILP2, C1orf115, NENF, ADAMTS9-AS2, ZG16B,
ITGA8, MFAP2, TRPA1, FAIM, ZNF296, SPATA12, KLHL27, ISLR, OAF, RTN4RL1, C2CD4A, C20orf141, FCRLA, DLX4, CSRNP2, RABGGTA, ATP5MC3, CA9, CYP27A1, DDX47, ZNF763, LINC02880, MTX1, ITGBL1, ABHD1,
HSD17B3, KIF3A, MRPL22, MOGAT1, TNFRSF18, MGP, FAM219A, CIMIP2C, DYNC1I1, DEFB135, DYNLT5, FCGRT, ALDH1A2, RHOBTB2, MRPL19, NFATC3, USP47, GCNT2, ISL2, HCST, ASAH2B, LOC400548, BCL2A1, PLXNB1, RNF220,
GLMP, NDUFA8, RAB3D, HMGCLL1, MCTS1, ZNF181, ALDH2, EGR4, NMU, MIR142, LMO1, NPDC1, IFITM2, DISC2, ARMCX1, MIR27A, LOC257358, TMEM17, LOC100131726, MCTS2, VAV3, TP53BP1, GRPR, STPG2, TUSC3,
B3GALT5-AS1, FKBP11, WFIKKN1, IRF1, C5orf24, EID3, SHCBP1, HAUS1, CR1, LPIN2, DNAJC12, TEF, LOC100505483, EPB41L4A-AS1, RASSF9, FGD3, AGBL5, LOC100131366, IGDCC4, MRPL24, SFRP2, TBL1X, KLHL41, SLC38A6, RNF207,
ZNF624, PRDX3, CMTM3, OTUB1, PON2, MDP1, ZNF628, RIOK3, MIR301A, ARHGAP32, CHST4, STARD10, CCDC175, MCM2, C10orf88, SETD6, IMPDH1, C8orf74, LOC644714, MIR20A, THG1L, ZBTB47, TENM2, TTF1, RASSF10,
DBIL5P, FERD3L, IFT43, MMP7, PLA2G4C, LOC100128071, PCSK2, MAD2L1, TMEM101, DHX32, MAD2L1BP, RNF175, SETMAR, EREG, THEM4, MRS2, MATN2, CCDC134, TRIM56, IRX3, MACROD2, TUBGCP4, MAK, DOCK2, CLDN12,
ERBB2, MINDY3, PKP3, CPNE8, TNFRSF8, EMC9, BMAL2, GPR87, NPTN, TAC1, H4C8, HSD11B1L, LOC387647, TNC, PNPLA4, TOPBP1, LSM6, ALKAL1, ZNF875, KIF6, REC8, ARHGEF38, SP100, SYNDIG1, CHMP4A,
ARFIP2, CSF1, TMEM216, CAMK1G, GSX2, LOC442421, GHRLOS, RPH3AL, LEAP2, SLC25A21, SYNGR4, CHRNB2, GPR20, EFCAB10, CRIP3, QPCT, SFTPB, MIR3651, GBP2, NUP43, SLC7A4, HACD4, PLSCR1, LYSMD2, MBOAT1,
SLC38A1, FLJ21408, LOC678655, MMAB, ABHD14B, PDPN, LOC100507582, SRSF8, PLIN5, C1QTNF6, HEPHL1, ADSS2, AIF1L, MARCHF10, ENKUR, CDC27, SLC22A11, TXLNGY, FREM2, RHOV, ABCC3, LINC00336, CPLANE2, MPI, PLXNB3,
OSTM1, GHSR, USP11, SYCE2, ZNF22-AS1, NRG1, RGS22, LPAR2, HRH2, CPA6, GBP6, RGS14, NAE1, SLAMF9, HIVEP3, GUCY1A1, LINC01550, BRINP2, PTGR1, PART1, CHRNB3, PEX11G, PCSK1, SNORD36B, LINC01235,
NADK2, CILP, GSPT1, ADORA1, ZNF106, INTS2, MFSD2B, SNRNP48, GSTT1, IMPDH2, SLC25A20, FOXQ1, CD34, AFAP1, SLEAR, TSNAXIP1, RNF135, C1QTNF2, GGT1, SNORD31, MYCN, LOC284801, LOC375196, TRABD, CGREF1,
LOC100132987, SLC2A11, CKMT2, IVD, MIDEAS, LOC100132707, KLHDC9, PLA2G3, MRI1, LOC100287010, NHSL1-AS1, ZMYM3, ADAP2, SLC30A6, BCAT1, CD109, ST3GAL6, RAP1GAP, FAM216A, ANKRD18B, PCNA, LOC100507066, PDE1C, IKZF4, MT1A,
GPR101, WDR36, NEK10, IPO4, SNX10, LOC284576, LOC285375, CLXN, GADL1, LRRC24, IFIH1, RBM15B, DGKH, MIR623, TMCO4, HTR2C, PNPLA2, MIR34C, LOC728613, PLEKHN1, DRC10, LOC100292680, NOTO, KRTAP1-5, PRKCH,
RPS6KA4, SNORD114-4, PDZK1IP1, SNORD58C, NWD1, GLRX, ESM1, ADAMTS12, NDST4, PSMB8, DHFR2, LOC100287216, CD96, MT1M, TUBA8, RGS16, LOC100293516, SERAC1, ZNF281, LOC100270746, ZBTB5, RAB17, INHBE, NSD1, FKBP1A,
LOC100506474, LOC153910, FAM47E-STBD1, GFRA1, H4C3, PIGL, SERPINA5, FRMD4B, BEST1, TOMM34, ELAVL4, COL21A1, LINC00161, RAB11FIP1, EGFLAM, TSLIG1, LUM, RRAS2, FBXO47, ERMN, PPL, SLC7A8, RHBG, APOM
